Phenotype: inviable small spore with abnormal shape
Species: Schizosaccharomyces pombe
Database: PomBase single-locus phenotype annotations
Description: A viability phenotype in which a spore is unable to survive under conditions in which wild type spores survive, and has a smaller volume than normal and an abnormal shape. An inviable spore does not germinate.
Identifier: FYPO:0004535
Synonyms: inviable small abnormally shaped spore; inviable small spore with abnormal morphology; inviable spore with decreased spore volume and abnormal shape; inviable spore with decreased volume and abnormal shape; lethal; small spore with abnormal shape; spore germination abolished, spore with abnormal shape and decreased cell volume
Parent terms: is a inviable small spore; is a inviable spore with abnormal shape

Genes whose perturbation gives this phenotype (2):
- vps17 (retromer complex subunit Vps17): vps17delta (deletion, microscopy) PMID:15189449
- vps5 (retromer complex subunit Vps5): vps5delta (deletion, microscopy) PMID:15189449
